SIX2 (SIX homeobox 2)
Homo sapiens, ChEA3 tissue library, breast

Content: genes co-expressed with the factor in samples of this tissue

Co-expressed genes (299):
SIX1, C1QL4, HTR1B, WNT16, OTX1, ART3, ASXL1, HROB, RBM22P12, ISL2, MPZ, SUSD5, SLC10A4, DLG4, RP11-384B12.2, CTD-2290P7.1, KCNQ4, SOX30, GGT7, PTTG2, RP11-468N14.6, BMS1P21, CTD-2620I22.2, OR52H2P, OR2AM1P,
C11orf42, UBQLN3, OR2AT2P, MIPEPP2, MTND6P1, IGLV8OR8-1, OR5D3, RP11-703P11.1, AC008173.1, RPS15AP7, PIGPP2, OR7G15P, RPA2P2, RP11-147B8.1, OR4S2, OR10AB1P, OR4C50P, RP11-432M8.1, AMELY, ABHD17AP4, GAPDHP34, RP1-127L4.10, OR10J1, FDPSP6, RPS23P1,
OR4C2P, RP11-548K12.12, CIMIP7, OR13C7, OR4D2, MIX23P2, PRSS58, KCNJ18, ATG3P1, OR9M1P, TPM3P3, LHX5, RP11-30P21.2, SIGLEC7, OR2M7, NDUFS8, CTD-2533K21.3, OR2S2, DNAJC19P9, MTCO2P6, RP11-235D19.4, RP11-40H19.1, USF2, GPR6, HSPD1P14,
RP11-125H8.1, OR7G3, RP11-308N19.5, COL9A1, RP11-611O2.2, RP11-494M8.1, HK2P1, MT1JP, GRIN2A, CCDC70, RCVRN, SLCO3A1, RPSAP44, OR1L6, GRIN2D, RNF157, C16orf90, OR10J3, TSKS, RTL1, OR10J8P, ENO4, RP11-632K21.3, OR4D1, OR11H4,
RP11-558F24.2, OR8T1P, BTF3P11, TAAR8, RP11-548K12.13, NAB2, OR4D7P, OR2T34, RBM17P3, OR52Z1, RP11-265B8.5, OR7E148P, AP004289.2, DUSP26, CFAP65, OR2F1, CACYBPP1, FSHB, RP11-735A19.2, RP11-747I9.1, NRXN1, BRD7P2, OR3A1, RP11-178D12.2, AC006026.9,
COX6CP2, KCTD8, SLC16A6P1, CAMKV, RP11-560I19.2, RP1-142F18.2, EEF1A1P32, RP11-368M16.10, OR52N4, HNRNPCP7, FOXB2, HMX3, GPR45, OR1J1, FEZF1, KCNG2, KDM4E, GJA8, ARL9, RP11-456N14.6, OR2D2, CTD-2613O8.1, FAM27E3, DUX4L4, C22orf31,
CYP26A1, NPM1P10, ZNF736P9Y, NYAP1, OR7A3P, PITPNM2, AC108938.5, OR7C2, CTNND2, CTD-2270N23.1, COL11A1, IFITM5, MRPS11P1, RP11-452K12.6, RPL7P34, CNGA2, LRFN1, SIGLEC17P, BHLHE22, HNRNPCP3, CCDC60, KLF16, RABEPKP1, NAP1L5, NPM1P17,
CCDC134, GTF3AP1, RP11-306K13.1, CTD-2054N24.1, ASIC5, EEF1A1P33, SYT2, PGAM2, ZSWIM9, AC092573.2, WRAP53, RP11-173G21.1, AP1B1P1, SPATC1, R3HDM2P2, NDFIP1P1, OR52E5, SERTM1, FAM186B, CACNA1I, OR52U1P, SPRR2B, OR10J2P, DLL3, ARMC12,
RP11-69L16.5, KLF7P1, OR52K3P, VEZF1P1, PGAM1P5, MTCO1P31, TTC9B, AC115115.4, FEV, SSU72L6, LSM7, CH507-210P18.3, ULBP3, OR52E8, ACOD1, RP11-6L6.2, OR51D1, RPL7AP6, ADRA1A, TRAV13-2, RP11-341A11.3, CRYBA1, SAP18P2, RP11-347C18.4, PKDREJ,
PRKACG, MAP2K4P1, MLC1, ELN, MFAP2, AAAS, OR2AT1P, CCL15, OR8C1P, PGBD3, AKAP3, KDM3A, RP11-973N13.2, IGHV1OR15-9, RP3-348I23.3, SLC4A4, ZIC5, ZCCHC3, CD2BP2, ARMH4, TGFB1, CHSY3, OR2T6, MTCO1P6, SPRR2F,
CHODL, TRPM3, CFL1P4, CDC25B, AC012497.2, SLC9A5, EEF1A1P42, RP11-358N4.3, FOXG1, INA, MT1M, SMG5, RP4-576H24.4, RP11-249L12.1, RASL10B, KCNMB2, AC005559.3, CHTF8P1, RP11-134E15.2, ST13P4, ADRA1B, PAQR9, ZIC2, RSPO2, PTGFR,
TCP11X3P, GRIK4, CDKN2C, CA15P2, KLF7, SLC35H1, SALL4P1, SST, PURG, OR52K2, CD70, RP11-497J7.1, OR1E3, ATXN7L2, PDE7B, UNC5CL, EEF1A1P27, SOWAHD, TUBBP10, RBM10, ABCF2P1, PPP1R2B, CTD-3162L10.5, ZBTB5
